# regulation of cytochrome-c oxidase activity

Organism: Rattus norvegicus
Source: Gene Ontology annotations
Aspect: biological process
Evidence codes: ISS sequence or structural similarity

Any process that modulates the frequency, rate or extent of cytochrome-c oxidase activity.

Genes annotated directly (1):
- Phb2 (prohibitin 2): involved in, ISS

Identifier: GO:1904959
Synonyms: regulation of cytochrome c oxidase activity; regulation of NADH cytochrome c oxidase
Parent terms: is a regulation of proton transport; is a regulation of transmembrane transporter activity; is a regulation of oxidoreductase activity
